Organism: Homo sapiens
Source: ChEA3 tissue library, liver
Content: genes co-expressed with the factor in samples of this tissue

Co-expressed genes (300):
INCA1, OBI1, ZNF410, FBXO16, IQCC, RP11-507K12.1, VIPR2, CFAP20DC, EIF2B2, EIF4ENIF1, DHX57, CSNK1A1P1, RBAK-RBAKDN, PARG, MLEC, ZNF512, KCNIP2, OR2A20P, IFT38, DPH5, DUS2, DONSON, KHDRBS2, ZNF154, SMIM26,
ZNF550, ZNF518A, ERVK3-1, ZNF23, RP11-434D12.1, ZNF765, CWC15, ANO5, PMM2, DNAAF4, ZNF718, RAD17, FAM161B, OS9, TMEM258, ZNF140, APIP, HSPA14, MNAT1, TBCE, ZNF883, CA5B, STRIP1, TMEM167A, ZNF670,
FGF10, PARGP1, MAP9, DCUN1D2, SASS6, LRRC63, ZNF569, ZNF608, GRIP2, MAPKAPK5, ENPP7P7, CCDC150P1, ZNF813, WDR77, ERVMER34-1, ASRGL1, RP11-495P10.10, LRRC37BP1, HSPA4, ARMH4, BRD3OS, RAB40A, CCDC141, ZNF286A, ORC3,
MRPS31P5, CSNK1G1, CHFR, RPS4XP16, RCN1, CTD-2649C14.1, PCBP2, RP11-588H23.5, AP000304.12, CREB1, AC092835.2, TMED7-TICAM2, LRP2BP, KIF27, SLC30A5, HAPSTR1, ALX3, ZFP90, RP11-1277A3.2, ZNF567, ZFP30, C3orf38, TTN, FAM86EP, ZNF816,
UBE2Q2P2, PRIM2, ZNF845, VPS11, RP11-403F21.4, RFPL3S, SUGT1, GTF2IP7, FAM86B3P, PDPR, SEPTIN7P6, CTD-2666L21.1, UHRF2P1, AC018804.6, GS1-259H13.13, NBEA, TET1, INSL6, RP11-303G3.6, ATE1OSP, LARP7, SPECC1L-ADORA2A, RP11-195F19.5, RPL23AP34, PPP1R2,
ZNF322, ENPP7P4, HYOU1, VDAC1P8, RP11-430A19.2, DCP1A, NLRP3P1, RP11-23J9.6, LCORL, METTL6, CSPG4P10, ZNF415, RP11-274B21.13, TMEM209, C3orf80, USP3, THAP9, ZNF761, BMS1, RP11-611O2.3, LA16C-306E5.2, OR2A1, MIPEPP3, RPSAP41, NKAP,
ULK4P2, RP11-643G16.4, MED8, SMURF2P1, RP11-402G3.3, PYY2, EDRF1, XKR7, XXBAC-B33L19.15, CD99P1, MISFA, RMP64, CHTOP, TPTE2P5, BMS1P4, FAM91A1, TMF1, RP11-475I24.9, LRRC7, ANKRD7, ZNRF2P2, RP11-113K21.3, ROCK1, PCBP2P1, PKD1L3,
RP4-777O23.3, RP11-478C6.2, RP11-553K23.2, CSNK2A1, TRPC5OS, ERCC8, C5orf67, RP11-458D21.5, C1QTNF3-AMACR, UBE2L2, SFTA3, SMG1P6, RPL23AP87, ZNF267, CASP8AP2, LMAN1L, MRPL35P3, HMGN2P35, OR6M3P, PDE4DIPP4, RP11-727A23.1, CERS6, CCL27, RP3-454G6.2, SCAMP1,
CNOT10, RP3-465N24.5, RP11-213G2.1, INHCAP, RP11-128B16.5, ANTXRLP1, RP11-43F13.1, BP-2171C21.2, RP11-206L10.8, RP11-55J15.2, CTD-2547E10.6, RPL23AP51, OOSP1, ZNF705EP, FAM90A26, CC2D2B, WTIP, TBC1D26, YTHDF3, ZC3H12B, NOP14, PDXDC1, GAPDHS, AC213203.1, FBP2,
API5P2, NANOS1, CTNS, MYLK4, RP11-157L3.6, CEP164P1, SLC25A51, TRIM26BP, RPS10P16, E2F4, RP11-382B18.5, ADAT1, ZKSCAN7, RP11-307N16.6, LRTM3, GPR79P, ZNF629, AC004381.8, ENPP7P1, MIER3, AP002884.2, GJA9, FAM238A, CCDC179, RP11-343C2.7,
NBPF5P, RP11-10G12.2, OFD1P6Y, AC010642.2, ST3GAL1P1, AC093642.5, AC010091.1, HCG22, DUXAP8, XX-FW81066F1.2, RP11-342A23.1, SUGT1P3, RP11-403I13.4, RP11-403I13.9, AC092798.2, RP3-369A17.6, CLCA3P, CDIPTOSP, ARIH2, SNF8, HNRNPA1P62, HNRNPCP2, HEATR3, PPP1R2P2, IDSP1,
FBXL13, AC007228.8, PSPC1P1, RP11-834C11.7, RP11-15B24.3, RP11-481L19.3, PPP1R2P1, SPINK7, LRRC37A11P, RP13-210D15.4, CTD-2313N18.7, FAM25A, C1QTNF9B, HSFY2, RP11-84A14.6, TSTD3P, KIZ, IDI2, CTD-2285G11.1, RP11-369J21.13, CLCP1, RP5-937E21.8, CLDN34, RPL13P6, EAF1

Transcription factor: E2F5 (E2F transcription factor 5)
